# blood cancer cell

Organism: Homo sapiens
Source: Harmonizome dataset TISSUES Experimental Tissue Protein Expression Evidence Scores
Set type: tissue
Association: protein-tissue associations by integrating evidence from experimental studies
Measurement: association by data aggregation

The major forms of blood cancer are lymphoma, leukemia and multiple myeloma. They affect the way a body makes blood and provides immunity from other diseases. (BRENDA Tissue and Enzyme Source Ontology, BTO_0000580)

Genes (85):
RPL30 ARHGDIB RPL36A EEF2 RPS13 RPS11 RPS16 RPS15 RPS19 TMA7 LDHA RPL41 RPL27A RPLP2 RPLP1 RPLP0 NUP210L PCLAF RPS15A NPM1 RPS18 TMSB4XP8 RPS5 RPS9 RPS8
RPL28 RPL24 RPL27 RPL23 TPT1 RPS6 RPS7 SLC25A5 RPL14 RPL11 RPL19 PLEKHA7 FAU HNRNPA2B1 CCND3 RPS27A RPL10A RPL32 CALM2 RPS23 RPS21 RPS28 RPS29 TMSB4X RPL8
RPL9 RPL6 RPS25 RPS24 ANP32B RPL17P9 RPL18A SNRPD2 TRBC1 TRBC2 YBX1 UBA52 RPL37A RPL4 RPL5 CHCHD2P9 EEF1B2 RBFOX2 RPL37 EIF1 RPS3A KIF23 RPL39 EIF3L LONP1
NONO NOP53 RACK1 B2M H3-5 H2AZ1 TMSB10 UBB UBC RPL34
